Organism: Canis lupus familiaris
Source: Gene Ontology annotations
Aspect: molecular function
Evidence codes: IBA biological aspect of ancestor

Genes annotated directly (1):
- TBXA2R: enables, IBA

GO term: thromboxane A2 receptor activity
Combining with thromboxane A2 (TXA(2)) and transmitting the signal across the membrane to activate an associated G-protein.
Identifier: GO:0004961
Synonyms: TXA(2) receptor activity; TXA2 receptor activity
Parent terms: is a thromboxane receptor activity
